Gene list: LURAP1
Species: Homo sapiens
Database: Harmonizome dataset Pathway Commons Protein-Protein Interactions
Description: leucine rich adaptor protein 1.  (NCBI Entrez Gene Database, 541468)
Link: http://www.ncbi.nlm.nih.gov/gene/541468
Set type: interacting protein
Association: protein-protein associations from low-throughput or high-throughput protein-protein interaction data
Measurement: association by data aggregation

Genes (11):
BLOC1S6, CCDC112, CDC42BPB, DOCK10, HGS, MYO18A, SNAP29, TCEANC, THAP7, U2AF2, ZNF821
